Set: Primary ciliary dyskinesia
Organism: Homo sapiens
Source: Enrichr library Rare Diseases GeneRIF Gene Lists
Set type: genes associated with a disease
Resource: https://www.ncbi.nlm.nih.gov/gene/about-generif

Genes (85):
- AK7 (adenylate kinase 7)
- ALOX15 (arachidonate 15-lipoxygenase)
- ARL13B (ARF like GTPase 13B)
- ATXN10 (ataxin 10)
- B9D1 (B9 domain containing 1)
- BBS1 (Bardet-Biedl syndrome 1)
- BBS4 (Bardet-Biedl syndrome 4)
- BMI1 (BMI1 proto-oncogene, polycomb ring finger)
- CC2D2A (coiled-coil and C2 domain containing 2A)
- CCDC39 (coiled-coil domain 39 molecular ruler complex subunit)
- CCDC40 (coiled-coil domain 40 molecular ruler complex subunit)
- CCNO (cyclin O)
- CEP290 (centrosomal protein 290)
- CEP41 (centrosomal protein 41)
- CFAP221 (cilia and flagella associated protein 221)
- CFAP53 (cilia and flagella associated protein 53)
- CFTR (CF transmembrane conductance regulator)
- CPLANE1 (ciliogenesis and planar polarity effector complex subunit 1)
- CSPP1 (centrosome and spindle pole associated protein 1)
- CTSC (cathepsin C)
- DHODH (dihydroorotate dehydrogenase (quinone))
- DNAAF1 (dynein axonemal assembly factor 1)
- DNAAF11 (dynein axonemal assembly factor 11)
- DNAAF19 (dynein axonemal assembly factor 19)
- DNAAF2 (dynein axonemal assembly factor 2)
- DNAAF3 (dynein axonemal assembly factor 3)
- DNAAF4 (dynein axonemal assembly factor 4)
- DNAAF5 (dynein axonemal assembly factor 5)
- DNAAF6 (dynein axonemal assembly factor 6)
- DNAH1 (dynein axonemal heavy chain 1)
- DNAH11 (dynein axonemal heavy chain 11)
- DNAH5 (dynein axonemal heavy chain 5)
- DNAH6 (dynein axonemal heavy chain 6)
- DNAH7 (dynein axonemal heavy chain 7)
- DNAH8 (dynein axonemal heavy chain 8)
- DNAH9 (dynein axonemal heavy chain 9)
- DNAI1 (dynein axonemal intermediate chain 1)
- DNAI2 (dynein axonemal intermediate chain 2)
- DNAJB13 (DnaJ heat shock protein family (Hsp40) member B13)
- DNAL1 (dynein axonemal light chain 1)
- DPCD (deleted in primary ciliary dyskinesia homolog (mouse))
- DRC1 (dynein regulatory complex subunit 1)
- DRC2 (dynein regulatory complex subunit 2)
- DRC4 (dynein regulatory complex subunit 4)
- DYNC2H1 (dynein cytoplasmic 2 heavy chain 1)
- EVC2 (EvC ciliary complex subunit 2)
- EXOC4 (exocyst complex component 4)
- IFT122 (intraflagellar transport 122)
- IFT88 (intraflagellar transport 88)
- INPP5E (inositol polyphosphate-5-phosphatase E)
- KIAA0586 (KIAA0586)
- KIF14 (kinesin family member 14)
- MBL2 (mannose binding lectin 2)
- MCIDAS (multiciliate differentiation and DNA synthesis associated cell cycle protein)
- MICAL3 (microtubule associated monooxygenase, calponin and LIM domain containing 3)
- MKS1 (MKS transition zone complex subunit 1)
- NINL (ninein like)
- NME8 (NME/NM23 family member 8)
- NOS1 (nitric oxide synthase 1)
- NOS2 (nitric oxide synthase 2)
- ODAD1 (outer dynein arm docking complex subunit 1)
- ODAD2 (outer dynein arm docking complex subunit 2)
- ODAD3 (outer dynein arm docking complex subunit 3)
- ODAD4 (outer dynein arm docking complex subunit 4)
- OFD1 (OFD1 centriole and centriolar satellite protein)
- PEBP1 (phosphatidylethanolamine binding protein 1)
- RAB8A (RAB8A, member RAS oncogene family)
- RFX3 (regulatory factor X3)
- RPGR (retinitis pigmentosa GTPase regulator)
- RPGRIP1L (RPGRIP1 like)
- RSPH1 (radial spoke head component 1)
- RSPH3 (radial spoke head 3)
- RSPH4A (radial spoke head component 4A)
- RSPH9 (radial spoke head component 9)
- SHH (sonic hedgehog signaling molecule)
- SPAG1 (sperm associated antigen 1)
- STK36 (serine/threonine kinase 36)
- TCTN1 (tectonic family member 1)
- TCTN2 (tectonic family member 2)
- TMEM107 (transmembrane protein 107)
- TMEM231 (transmembrane protein 231)
- TMEM67 (transmembrane protein 67)
- TTC21B (tetratricopeptide repeat domain 21B)
- TXNDC2 (thioredoxin domain containing 2)
- ZMYND10 (zinc finger MYND-type containing 10)
